ALOX12B (Homo sapiens): relations recorded in curated interaction databases

ALOX12B interacts with ADH1C (BioGRID) [PMID 33961781]; AGPAT1 (BioGRID) [PMID 33961781]; AIRE (IntAct/BioGRID) [PMID 28514442, 33961781]; ALDH3A1 (BioGRID) [PMID 33961781]; ALOXE3 (IntAct) [PMID 22622417]; ANTXR2 (BioGRID) [PMID 33961781]; APIP (BioGRID) [PMID 33961781]; APTX (BioGRID) [PMID 33961781]; ASCL1 (BioGRID) [PMID 33961781]; ATP6AP2 (BioGRID) [PMID 33961781]; B3GALNT1 (BioGRID) [PMID 26186194, 33961781]; BPHL (BioGRID) [PMID 33961781]; C18orf21 (BioGRID) [PMID 33961781]; C1orf35 (BioGRID) [PMID 33961781]; CABS1 (BioGRID) [PMID 33961781]; CCDC103 (IntAct/BioGRID) [PMID 28514442, 33961781]; CCDC27 (IntAct/BioGRID) [PMID 28514442, 33961781]; CCDC51 (IntAct/BioGRID) [PMID 26186194, 28514442, 33961781]; CCNC (BioGRID) [PMID 33961781]; CCR1 (BioGRID) [PMID 33961781]; CD274 (BioGRID) [PMID 32941674]; CFAP298 (BioGRID) [PMID 33961781]; CFH (BioGRID) [PMID 34943047]; CFTR (IntAct/BioGRID) [PMID 26618866]; COQ5 (BioGRID) [PMID 33961781].
ALOX12B interacts with CRYGN (BioGRID) [PMID 33961781]; CYLD (BioGRID) [PMID 27591049]; DDX24 (BioGRID) [PMID 35864588]; DEFB106A (BioGRID) [PMID 33961781]; DEFB106B (BioGRID) [PMID 33961781]; DNAL1 (BioGRID) [PMID 33961781]; DPAGT1 (IntAct/BioGRID) [PMID 28514442, 33961781]; DPPA4 (IntAct/BioGRID) [PMID 26186194, 28514442, 33961781]; E2F6 (BioGRID) [PMID 33961781]; EBF2 (BioGRID) [PMID 33961781]; ERCC3 (BioGRID) [PMID 33961781]; ESR2 (BioGRID) [PMID 29509190]; FCF1 (BioGRID) [PMID 33961781]; FNDC5 (BioGRID) [PMID 33961781]; FTH1 (IntAct/BioGRID) [PMID 28514442, 33961781]; GABPA (BioGRID) [PMID 33961781]; GALNT9 (BioGRID) [PMID 33961781]; GMCL1 (IntAct/BioGRID) [PMID 26186194, 28514442, 33961781]; GOT1 (BioGRID) [PMID 33961781]; GPANK1 (IntAct/BioGRID) [PMID 26186194, 28514442, 33961781]; HES4 (BioGRID) [PMID 33961781]; HEY2 (BioGRID) [PMID 33961781]; IFNA4 (BioGRID) [PMID 33961781]; KIR3DS1 (IntAct/BioGRID) [PMID 26186194, 28514442, 33961781]; KRT5 (HPRD) [PMID 10727209].
ALOX12B interacts with LMNA (HPRD) [PMID 10727209]; LRRK2 (IntAct) [PMID 31046837]; MBNL1 (BioGRID) [PMID 33961781]; MMRN1 (BioGRID) [PMID 33961781]; MOGAT3 (BioGRID) [PMID 33961781]; MYC (BioGRID) [PMID 29467282]; NFKB1 (IntAct) [PMID 25609649]; NMB (BioGRID) [PMID 33961781]; NPPA (IntAct/BioGRID) [PMID 28514442, 33961781]; NT5C1A (BioGRID) [PMID 33961781]; NUDT3 (BioGRID) [PMID 33961781]; OR2A4 (BioGRID) [PMID 33961781]; PHF11 (BioGRID) [PMID 33961781]; PIGT (BioGRID) [PMID 33961781]; PLCZ1 (BioGRID) [PMID 33961781]; POLR2L (BioGRID) [PMID 33961781]; PPP2R2B (BioGRID) [PMID 33961781]; PRC1 (BioGRID) [PMID 31586073]; PRKX (BioGRID) [PMID 33961781]; PRNP (BioGRID) [PMID 36543142]; PRSS16 (BioGRID) [PMID 33961781]; RIPPLY3 (BioGRID) [PMID 33961781]; RNF115 (BioGRID) [PMID 33961781]; RNF38 (BioGRID) [PMID 35568845]; RNF4 (BioGRID) [PMID 32521226].
ALOX12B interacts with RPS19BP1 (BioGRID) [PMID 33961781]; RTCA (BioGRID) [PMID 33961781]; SARAF (BioGRID) [PMID 33961781]; SFR1 (BioGRID) [PMID 33961781]; SH2D3A (BioGRID) [PMID 33961781]; SLC25A6 (BioGRID) [PMID 33961781]; SLC37A4 (BioGRID) [PMID 33961781]; SOX2 (BioGRID) [PMID 34732716]; SSUH2 (BioGRID) [PMID 33961781]; ST6GALNAC6 (BioGRID) [PMID 33961781]; ST7 (BioGRID) [PMID 33961781]; ST8SIA1 (BioGRID) [PMID 33961781]; STX17 (BioGRID) [PMID 33961781]; TBC1D22B (IntAct/BioGRID) [PMID 28514442, 33961781]; TGM1 (IntAct) [PMID 22622417]; THAP10 (BioGRID) [PMID 33961781]; THAP4 (BioGRID) [PMID 33961781]; TNIP1 (BioGRID) [PMID 36898370]; TOX4 (IntAct/BioGRID) [PMID 28514442, 33961781]; TSPAN6 (BioGRID) [PMID 33961781]; UBE2J2 (BioGRID) [PMID 33961781]; UBE3A (BioGRID) [PMID 33961781]; VAV1 (BioGRID) [PMID 33961781]; ZC3HC1 (BioGRID) [PMID 33961781]; ZIC1 (IntAct/BioGRID) [PMID 28514442, 33961781].
ALOX12B interacts with ZNF154 (BioGRID) [PMID 33961781]; ZNF550 (BioGRID) [PMID 33961781]; ZSCAN12 (IntAct/BioGRID) [PMID 28514442, 33961781].